Organism: Homo sapiens
Source: Harmonizome dataset DisGeNET Gene-Phenotype Associations
Set type: phenotype
Association: gene-phenotype associations curated from genetic association studies
Measurement: genetic association by data aggregation from genome-wide association and other genetic association studies

Genes (126):
- ABCB1 (ATP binding cassette subfamily B member 1)
- ACE (angiotensin I converting enzyme)
- ACR (acrosin)
- ADAMTS7 (ADAM metallopeptidase with thrombospondin type 1 motif 7)
- ADIPOQ (adiponectin, C1Q and collagen domain containing)
- AKT1 (AKT serine/threonine kinase 1)
- ALDH2 (aldehyde dehydrogenase 2 family member)
- APOA1 (apolipoprotein A1)
- APOA5 (apolipoprotein A5)
- APOB (apolipoprotein B)
- ARSB (arylsulfatase B)
- BCL2 (BCL2 apoptosis regulator)
- BECN1 (beclin 1)
- BEST1 (bestrophin 1)
- BGLAP (bone gamma-carboxyglutamate protein)
- BMP2 (bone morphogenetic protein 2)
- BMP4 (bone morphogenetic protein 4)
- BMP6 (bone morphogenetic protein 6)
- C4A (complement C4A (Chido/Rodgers blood group))
- CA2 (carbonic anhydrase 2)
- CASP3 (caspase 3)
- CCR1 (C-C motif chemokine receptor 1)
- CD14 (CD14 molecule)
- CDH23 (cadherin related 23)
- CLCN7 (Cl-/H+ antiporter 7)
- COL2A1 (collagen type II alpha 1 chain)
- COMP (cartilage oligomeric matrix protein)
- CTC1 (CST telomere replication complex component 1)
- CYP1A2 (cytochrome P450 family 1 subfamily A member 2)
- DKC1 (dyskerin pseudouridine synthase 1)
- DKK1 (dickkopf Wnt signaling pathway inhibitor 1)
- DMD (dystrophin)
- EDN1 (endothelin 1)
- EGLN1 (egl-9 family hypoxia inducible factor 1)
- ELP1 (elongator acetyltransferase complex subunit 1)
- ERAP1 (endoplasmic reticulum aminopeptidase 1)
- EXT1 (exostosin glycosyltransferase 1)
- EXT2 (exostosin glycosyltransferase 2)
- F2 (coagulation factor II, thrombin)
- F5 (coagulation factor V)
- FABP4 (fatty acid binding protein 4)
- FAS (Fas cell surface death receptor)
- FGF13 (fibroblast growth factor 13)
- FGF2 (fibroblast growth factor 2)
- FN1 (fibronectin 1)
- GBA1 (glucosylceramidase beta 1)
- GORASP1 (golgi reassembly stacking protein 1)
- HBB (hemoglobin subunit beta)
- HIF1A (hypoxia inducible factor 1 subunit alpha)
- HLA-B (major histocompatibility complex, class I, B)
- HLA-DRB1 (major histocompatibility complex, class II, DR beta 1)
- HPGD (15-hydroxyprostaglandin dehydrogenase)
- HSD11B2 (hydroxysteroid 11-beta dehydrogenase 2)
- IGFBP3 (insulin like growth factor binding protein 3)
- IL10 (interleukin 10)
- IL12A (interleukin 12A)
- IL17D (interleukin 17D)
- IL21 (interleukin 21)
- IL22 (interleukin 22)
- IL23R (interleukin 23 receptor)
- IL27 (interleukin 27)
- IL33 (interleukin 33)
- IL9 (interleukin 9)
- IL9R (interleukin 9 receptor)
- KLRC4 (killer cell lectin like receptor C4)
- LDLR (low density lipoprotein receptor)
- LEP (leptin)
- LPA (lipoprotein(a))
- MEFV (MEFV innate immunity regulator, pyrin)
- MMP2 (matrix metallopeptidase 2)
- MMP3 (matrix metallopeptidase 3)
- MTHFR (methylenetetrahydrofolate reductase)
- MYDGF (myeloid derived growth factor)
- NHP2 (NHP2 ribonucleoprotein)
- NOP10 (NOP10 ribonucleoprotein)
- NOS3 (nitric oxide synthase 3)
- NR3C1 (nuclear receptor subfamily 3 group C member 1)
- NUDT6 (nudix hydrolase 6)
- PARN (poly(A)-specific ribonuclease)
- PER2 (period circadian regulator 2)
- PIK3CA (phosphatidylinositol-4,5-bisphosphate 3-kinase catalytic subunit alpha)
- PIK3CB (phosphatidylinositol-4,5-bisphosphate 3-kinase catalytic subunit beta)
- PIK3CD (phosphatidylinositol-4,5-bisphosphate 3-kinase catalytic subunit delta)
- PIK3CG (phosphatidylinositol-4,5-bisphosphate 3-kinase catalytic subunit gamma)
- PLAT (plasminogen activator, tissue type)
- PLG (plasminogen)
- POMC (proopiomelanocortin)
- PON1 (paraoxonase 1)
- PPARG (peroxisome proliferator activated receptor gamma)
- PPP1R2C (PPP1R2 family member C)
- PTH1R (parathyroid hormone 1 receptor)
- PTPN11 (protein tyrosine phosphatase non-receptor type 11)
- RELA (RELA proto-oncogene, NF-kB subunit)
- RETN (resistin)
- RTEL1 (regulator of telomere elongation helicase 1)
- SCARB2 (scavenger receptor class B member 2)
- SEMA6A (semaphorin 6A)
- SERPINE1 (serpin family E member 1)
- SH3PXD2B (SH3 and PX domains 2B)
- SLCO2A1 (solute carrier organic anion transporter family member 2A1)
- SMAD7 (SMAD family member 7)
- SOAT1 (sterol O-acyltransferase 1)
- SREBF2 (sterol regulatory element binding transcription factor 2)
- SST (somatostatin)
- STAT1 (signal transducer and activator of transcription 1)
- STAT4 (signal transducer and activator of transcription 4)
- SYT1 (synaptotagmin 1)
- TBC1D9 (TBC1 domain family member 9)
- TBP (TATA-box binding protein)
- TERT (telomerase reverse transcriptase)
- TGM2 (transglutaminase 2)
- TIMP1 (TIMP metallopeptidase inhibitor 1)
- TIMP2 (TIMP metallopeptidase inhibitor 2)
- TINF2 (TERF1 interacting nuclear factor 2)
- TLR4 (toll like receptor 4)
- TNF (tumor necrosis factor)
- TNFRSF11B (TNF receptor superfamily member 11b)
- TNFSF11 (TNF superfamily member 11)
- TRPV4 (transient receptor potential cation channel subfamily V member 4)
- UBAC2 (UBA domain containing 2)
- USB1 (U6 snRNA biogenesis phosphodiesterase 1)
- USP8 (ubiquitin specific peptidase 8)
- VDR (vitamin D receptor)
- VEGFA (vascular endothelial growth factor A)
- WNK1 (WNK lysine deficient protein kinase 1)
- WRAP53 (WD repeat containing antisense to TP53)

Gene set: Avascular Necrosis
Link: https://www.disgenet.org/browser/0/1/0/C1442965
